Peroxisome
Danio rerio, FishEnrichr library KEGG 2019

Set type: genes taking part in a curated pathway

Genes (87):
- abcd1 (ATP binding cassette subfamily D member 1)
- abcd3a (ATP binding cassette subfamily D member 3a)
- abcd4 (ATP binding cassette subfamily D member 4)
- acaa1 (acetyl-CoA acyltransferase 1)
- acot8 (acyl-CoA thioesterase 8)
- acox1 (acyl-CoA oxidase 1, palmitoyl)
- acox3 (acyl-CoA oxidase 3, pristanoyl)
- acsl1a (acyl-CoA synthetase long chain family member 1a)
- acsl1b (acyl-CoA synthetase long chain family member 1b)
- acsl3a (acyl-CoA synthetase long chain family member 3a)
- acsl3b (acyl-CoA synthetase long chain family member 3b)
- acsl4a (acyl-CoA synthetase long chain family member 4a)
- acsl4b (acyl-CoA synthetase long chain family member 4b)
- acsl5 (acyl-CoA synthetase long chain family member 5)
- acsl6 (acyl-CoA synthetase long chain family member 6)
- agps (alkylglycerone phosphate synthase)
- agxta (alanine--glyoxylate aminotransferase a)
- agxtb (alanine--glyoxylate aminotransferase b)
- amacr (alpha-methylacyl-CoA racemase)
- cat (catalase)
- crata (carnitine O-acetyltransferase a)
- cratb (carnitine O-acetyltransferase b)
- crot (carnitine O-octanoyltransferase)
- dao.1 (D-amino acid oxidase, tandem duplicate 1)
- dao.2 (D-amino acid oxidase, tandem duplicate 2)
- dao.3 (D-amino acid oxidase, tandem duplicate 3)
- ddo (D-aspartate oxidase)
- decr2 (2,4-dienoyl CoA reductase 2, peroxisomal)
- dhrs4 (dehydrogenase/reductase 4)
- ech1 (enoyl CoA hydratase 1, peroxisomal)
- eci2 (enoyl-CoA delta isomerase 2)
- ehhadh (enoyl-CoA hydratase and 3-hydroxyacyl CoA dehydrogenase)
- ephx2 (epoxide hydrolase 2, cytoplasmic)
- gnpat (glyceronephosphate O-acyltransferase)
- gstk1 (glutathione S-transferase kappa 1)
- hacl1 (2-hydroxyacyl-CoA lyase 1)
- hao1 (hydroxyacid oxidase 1)
- hao2 (hydroxyacid oxidase 2 (long chain))
- hmgcl (3-hydroxy-3-methylglutaryl-CoA lyase)
- hmgcll1 (3-hydroxy-3-methylglutaryl-CoA lyase like 1)
- hsd17b4 (hydroxysteroid 17-beta dehydrogenase 4)
- idh1 (isocitrate dehydrogenase (NADP(+)) 1)
- idh2 (isocitrate dehydrogenase (NADP(+)) 2)
- mlycd (malonyl-CoA decarboxylase)
- mpv17 (mitochondrial inner membrane protein MPV17)
- mpv17l (MPV17 mitochondrial membrane protein like)
- mpv17l2 (MPV17 mitochondrial inner membrane protein like 2)
- mvk (mevalonate kinase)
- nos2a (nitric oxide synthase 2a, inducible)
- nos2b (nitric oxide synthase 2b, inducible)
- nudt12 (nudix (nucleoside diphosphate linked moiety X)-type motif 12)
- nudt19 (nudix (nucleoside diphosphate linked moiety X)-type motif 19)
- nudt7 (nudix (nucleoside diphosphate linked moiety X)-type motif 7)
- paox (polyamine oxidase)
- pecr (peroxisomal trans-2-enoyl-CoA reductase)
- pex1 (peroxisomal biogenesis factor 1)
- pex10 (peroxisomal biogenesis factor 10)
- pex11a (peroxisomal biogenesis factor 11 alpha)
- pex11b (peroxisomal biogenesis factor 11 beta)
- pex11g (peroxisomal biogenesis factor 11 gamma)
- pex12 (peroxisomal biogenesis factor 12)
- pex13 (peroxisomal biogenesis factor 13)
- pex14 (peroxisomal biogenesis factor 14)
- pex16 (peroxisomal biogenesis factor 16)
- pex19 (peroxisomal biogenesis factor 19)
- pex2 (peroxisomal biogenesis factor 2)
- pex26 (peroxisomal biogenesis factor 26)
- pex3 (peroxisomal biogenesis factor 3)
- pex5 (peroxisomal biogenesis factor 5)
- pex5la (peroxisomal biogenesis factor 5-like a)
- pex6 (peroxisomal biogenesis factor 6)
- pex7 (peroxisomal biogenesis factor 7)
- phyh (phytanoyl-CoA 2-hydroxylase)
- pipox (pipecolic acid oxidase)
- pmvk (phosphomevalonate kinase)
- prdx1 (peroxiredoxin 1)
- prdx5 (peroxiredoxin 5)
- pxmp2 (peroxisomal membrane protein 2)
- pxmp4 (peroxisomal membrane protein 4)
- scp2a (sterol carrier protein 2a)
- si:ch211-120k19.1 (si:ch211-120k19.1)
- si:dkey-97m3.1 (si:dkey-97m3.1)
- slc25a17 (solute carrier family 25 member 17)
- sod1 (superoxide dismutase 1, soluble)
- sod2 (superoxide dismutase 2, mitochondrial)
- xdh (xanthine dehydrogenase)
- zgc:101540 (zgc:101540)
